Organism: Homo sapiens
Source: Rat Genome Database disease ontology annotations
Evidence codes: IAGP association of genotype and phenotype

Genes annotated directly (1):
- KLHL20 (kelch like family member 20): IAGP from ClinVar; IAGP from OMIM; IAGP from ClinVar PMID:25741868

Disease: neurodevelopmental disorder with early-onset seizures, facial dysmorphism, and behavioral abnormalities
An autosomal dominant intellectual developmental disorder characterized by mildly to severely impaired intellectual development, febrile seizures or epilepsy, facial dysmorphism, and behavioral abnormalities that has material basis in heterozygous mutation in the KLHL20 gene on chromosome 1q25.
Identifier: DOID:0070713
Synonyms: NEDSZFB
Parent terms: is a autosomal dominant intellectual developmental disorder
